# thymocyte apoptotic process

Organism: Bos taurus
Source: Gene Ontology annotations
Aspect: biological process
Evidence codes: IEA electronic annotation

Any apoptotic process in a thymocyte, an immature T cell located in the thymus.

Genes annotated directly (1):
- GLI3 (GLI family zinc finger 3): involved in, IEA

Identifier: GO:0070242
Parent terms: is a T cell apoptotic process
